# auxotrophy (glutamine)

Organism: Saccharomyces cerevisiae S288C
Source: Saccharomyces Genome Database phenotype annotations

Genes whose perturbation gives this phenotype (1):
- GLN1 (glutamate--ammonia ligase): unspecified, classical genetics PMID:2865193

Parent terms: is a auxotrophy
